ZNF334 (Homo sapiens): relations recorded in curated interaction databases

ZNF334 interacts with APP (IntAct) [PMID 31413325, 35914814]; CCNDBP1 (IntAct/BioGRID/HPRD) [PMID 16189514, 32296183]; CDC37 (IntAct) [PMID 22939624].